DG_199, allen brain
Homo sapiens, Human Reference Atlas ASCT+B tables

Located in: hippocampal gyrus (formation)
Organ: allen brain
References: Siletti, Kimberly et al. 2022. "Transcriptomic diversity of cell types across the adult human brain." bioRxiv. https://doi.org/10.1101/2022.10.12.511898; https://doi.org/10.1101/2022.10.12.511898

Gene markers (2):
bP-21201H5.1, POSTN
